Transcription factor: ZNF791 (zinc finger protein 791)
Species: Homo sapiens
Database: TFLink, small- and large-scale evidence

Targets (43):
DAZAP1, WNT8A, FCHO2, CCN1, MED21, FEZ2, PCGF3, TSC22D4, ABHD17A, GALNTL5, DVL2, PRDM6, EVA1C, FOXP2, BRWD1, NAPSA, ADA, NOL6, STX17, HAPLN2, SRFBP1, STAT6, STX4, TTC1, TRIM15,
NOVA1, HEBP2, DAGLB, GBA1, TSHZ2, CWC25, IGSF21, MTO1, FES, NCKAP1L, GIT2, SDCBP, RAB11FIP5, ZNF827, SDC4, CYP2D6, RND1, ETV4
